# negative regulation of retrograde protein transport, ER to cytosol

Organism: Drosophila melanogaster
Source: Gene Ontology annotations
Aspect: biological process
Evidence codes: IBA biological aspect of ancestor

Any process that stops, prevents or reduces the frequency, rate or extent of retrograde protein transport, ER to cytosol.

Genes annotated directly (1):
- Svip (small VCP interacting protein): involved in, IBA

Identifier: GO:1904153
Synonyms: down regulation of protein dislocation from ER; down regulation of retrograde protein transport, endoplasmic reticulum to cytosol; down regulation of retrograde protein transport, ER to cytosol; down-regulation of protein dislocation from ER; down-regulation of retrograde protein transport, endoplasmic reticulum to cytosol; down-regulation of retrograde protein transport, ER to cytosol
Parent terms: is a negative regulation of protein transport; is a regulation of retrograde protein transport, ER to cytosol
Regulates: negatively regulates retrograde protein transport, ER to cytosol
